# Zellweger spectrum disorders

Organism: Homo sapiens
Source: GenCC gene-disease validity submissions

Genes (13):
- PEX1 (peroxisomal biogenesis factor 1): supportive (autosomal recessive, Orphanet) PMID:20301621
- PEX10 (peroxisomal biogenesis factor 10): supportive (autosomal recessive, Orphanet) PMID:20301621
- PEX11B (peroxisomal biogenesis factor 11 beta): supportive (autosomal recessive, Orphanet) PMID:22581968
- PEX12 (peroxisomal biogenesis factor 12): supportive (autosomal recessive, Orphanet) PMID:20301621
- PEX13 (peroxisomal biogenesis factor 13): supportive (autosomal recessive, Orphanet) PMID:20301621
- PEX14 (peroxisomal biogenesis factor 14): supportive (autosomal recessive, Orphanet) PMID:20301621
- PEX16 (peroxisomal biogenesis factor 16): supportive (autosomal recessive, Orphanet) PMID:20301621
- PEX19 (peroxisomal biogenesis factor 19): supportive (autosomal recessive, Orphanet) PMID:20301621
- PEX2 (peroxisomal biogenesis factor 2): supportive (autosomal recessive, Orphanet) PMID:20301621
- PEX26 (peroxisomal biogenesis factor 26): supportive (autosomal recessive, Orphanet) PMID:20301621
- PEX3 (peroxisomal biogenesis factor 3): supportive (autosomal recessive, Orphanet) PMID:20301621
- PEX5 (peroxisomal biogenesis factor 5): supportive (autosomal recessive, Orphanet) PMID:20301621
- PEX6 (peroxisomal biogenesis factor 6): supportive (autosomal recessive, Orphanet) PMID:20301621

Identifier: MONDO:0019609
